Disease: Primary peritoneal carcinoma
Species: Homo sapiens
Database: DisGeNET, all sources
UMLS: C1514428
Class: Neoplastic Process

Score 0.3 or more (1):
BRCA1

Score 0.1 to 0.3 (13):
- BRCA2 (BRCA2 DNA repair associated)
- TP53 (tumor protein p53)
- BARD1 (BRCA1 associated RING domain 1)
- MRE11 (MRE11 double strand break repair nuclease)
- NBN (nibrin)
- PTEN (phosphatase and tensin homolog)
- RAD51 (RAD51 recombinase)
- RAD51C (RAD51 paralog C)
- RAD51D (RAD51 paralog D)
- RAD50 (RAD50 double strand break repair protein)
- CHEK2 (checkpoint kinase 2)
- PALB2 (partner and localizer of BRCA2)
- BRIP1 (BRCA1 interacting DNA helicase 1)

Score below 0.1, mostly text-mined (35):
TYMS, CD274, ALK, TYMP, EGFR, VEGFA, SCO2, PARP1, ADRB2, ALB, ABCC2, COL11A2, DPEP1, DPYD, ERCC1, FOLH1, GNRH1, HSPA5, KDR, STMN1, ABCB1, PMS2, SLC3A2, SMN1, SMN2,
SLC7A5, ABCG2, PARP2, TUBB3, LAT, SCARA3, DNAJC14, MUC16, MIR195, MIR497
